# rhodopsin metabolic process (GO:0046154)

Organism: Drosophila melanogaster
Source: FlyEnrichr library GO Biological Process GeneRIF Predicted zscore
Set type: genes predicted for the term from their co-expression with genes already linked to it

Genes (95):
- fred (friend of echinoid)
- Appl (beta amyloid protein precursor-like)
- CarT (Carcinine transporter)
- Oamb (Octopamine receptor in mushroom bodies)
- bchs (blue cheese)
- Pdh (Photoreceptor dehydrogenase)
- Syn (Synapsin)
- Galphaq (G protein alpha subunit q)
- comt (comatose)
- Actbeta (Activin-beta)
- unc-13 (unc-13)
- Pkn (Protein kinase N)
- rut (rutabaga)
- RhoGAPp190 (Rho GTPase activating protein p190)
- Nlg2 (Neuroligin 2)
- Cow (Carrier of Wingless)
- Ace (Acetylcholine esterase)
- CASK (CASK)
- mGluR (metabotropic Glutamate Receptor)
- Hs3st-A (Heparan sulfate 3-O sulfotransferase-A)
- unc-104 (uncoordinated-104)
- List (Lithium-inducible SLC6 transporter)
- Sidpn (similar to Deadpan)
- Cadps (Calcium-dependent secretion activator)
- Lrrk (Leucine-rich repeat kinase)
- nSyb (neuronal Synaptobrevin)
- gl (glass)
- ninaC (neither inactivation nor afterpotential C)
- chn (charlatan)
- Dfd (Deformed)
- fwe (flower)
- anchor (anchor)
- lap (like-AP180)
- per (period)
- dsb (debris buster)
- wit (wishful thinking)
- ninaE (neither inactivation nor afterpotential E)
- Lar (Leukocyte-antigen-related-like)
- Ggamma1 (G protein gamma subunit 1)
- aPKC (atypical protein kinase C)
- eys (eyes shut)
- cpx (complexin)
- Rab3 (Rab3)
- Kap3 (Kinesin associated protein 3)
- trp (transient receptor potential)
- stmA (stambha A)
- Sik2 (Salt-inducible kinase 2)
- Pur-alpha (Purine-rich binding protein-alpha)
- Sxl (Sex lethal)
- stops (slow termination of phototransduction)
- tsl (torso-like)
- rdgB (retinal degeneration B)
- norpA (no receptor potential A)
- Plc21C (Phospholipase C at 21C)
- bdl (borderless)
- wnd (wallenda)
- CaMKII (Calcium/calmodulin-dependent protein kinase II)
- trpl (transient receptor potential-like)
- rg (rugose)
- Pcf11 (Pcf11 cleavage and polyadenylation factor subunit)
- sdt (stardust)
- ninaB (neither inactivation nor afterpotential B)
- futsch (futsch)
- Fbxl4 (F box and leucine-rich-repeat gene 4)
- Rtnl1 (Reticulon-like1)
- Syt1 (Synaptotagmin 1)
- Pph13 (PvuII-PstI homology 13)
- Nrx-1 (Neurexin 1)
- Eph (Eph receptor tyrosine kinase)
- shi (shibire)
- t (tan)
- ltl (larval translucida)
- dlg1 (discs large 1)
- Zyx (Zyxin)
- Aplip1 (APPL-interacting protein 1)
- Tusp (tusp)
- chp (chaoptin)
- Arr2 (Arrestin 2)
- 5-HT2B (5-hydroxytryptamine (serotonin) receptor 2B)
- Rh5 (Rhodopsin 5)
- Syt4 (Synaptotagmin 4)
- Culd (CUB and LDLa domain)
- Shal (Shaker cognate l)
- inaD (inactivation no afterpotential D)
- Nep3 (Neprilysin 3)
- nwk (nervous wreck)
- ths (thisbe)
- Mob2 (Mob2)
- retinin (retinin)
- Cds (CDP-diacylglycerol synthase)
- Schip1 (Schwannomin interacting protein 1)
- ewg (erect wing)
- Ephrin (ephrin)
- repo (reversed polarity)
- inaE (inactivation no afterpotential E)
